alternating hemiplegia of childhood 1
Homo sapiens, GenCC gene-disease validity submissions

Identifier: MONDO:0007087

Genes (1):
- ATP1A2 (ATPase Na+/K+ transporting subunit alpha 2): limited (autosomal dominant, Ambry Genetics); strong (autosomal dominant, Genomics England PanelApp); strong (autosomal dominant, Labcorp Genetics (formerly Invitae)) PMID:12539047 PMID:14667076; strong (autosomal dominant, PanelApp Australia) PMID:15286158 PMID:17435187
